Organism: Dictyostelium discoideum
Source: Gene Ontology annotations
Aspect: biological process
Evidence codes: IMP mutant phenotype

Genes annotated directly (2):
- adcA (FYVE-type zinc finger-containing protein): involved in, IMP PMID:24267687
- dstC (signal transducer and activator of transcription family protein): involved in, IMP PMID:24267687

Further genes annotated to more specific terms (60):
DDB_G0273491 rab8B ctnA cf50-1 cdk8 DDB_G0273487 DDB_G0282815 gskA DDB_G0294611 ireA pldB gtaC DDB_G0279823 DDB_G0279709 DDB_G0277747 hd hspD DDB_G0292966 DDB_G0282737 gpaE erkA icmA-2 gpaC sslA1 DDB_G0273485
alrA cpnA cf60 cdk5 ifkA qkgA-1 cf50-2 gacW mbtps2 DDB_G0295799 DDB_G0273495 adprt1A DDB_G0273465 DDB_G0267718 DDB_G0268210 gpaI smkA aprA rab8A gbfA snfA cycC icmA-1 smlA usp14
DDB_G0279761 amtA qkgA-2 DDB_G0273493 parG DDB_G0288147 sglA tsuA zakA ccdc94

GO term: regulation of cellular response to stress
Any process that modulates the frequency, rate or extent of a cellular response to stress. Cellular response to stress is a change in state or activity of a cell (in terms of movement, secretion, enzyme production, gene expression, etc.) as a result of a stimulus indicating the organism is under stress. The stress is usually, but not necessarily, exogenous (e.g. temperature, humidity, ionizing radiation).
Identifier: GO:0080135
Parent terms: is a regulation of cellular process; is a regulation of response to stress
Regulates: regulates cellular response to stress
Child terms with annotated genes: regulation of DNA repair (4); regulation of DNA damage response, signal transduction by p53 class mediator (1); regulation of aggregation involved in sorocarp development (48); regulation of cellular response to heat (1); regulation of response to endoplasmic reticulum stress (5); regulation of SREBP signaling pathway (1)
